Disease: hypogonadotropic hypogonadism 1 with or without anosmia
Species: Xenopus laevis
Database: Alliance of Genome Resources disease annotations
Description: A hypogonadotropic hypogonadism that has material basis in mutation in the KAL1 gene on chromosome Xp22.3, sometimes in association with mutation in another gene.
Identifier: DOID:0090094
Synonyms: ANOS1-RELATED CONDITION; HH1; hypogonadotropic hypogonadism 1 with or without anosmia (Kallmann syndrome 1); KAL1; Kallmann syndrome 1; Kallmann syndrome type 1, X-linked
Parent terms: is a X-linked recessive disease; is a Kallmann syndrome
Evidence codes: IEA electronic annotation

Associated genes (2):
- anos1.L (anosmin 1 L homeolog): implicated via orthology, IEA based on ANOS1 (Hsa)
- anos1.S (anosmin 1 S homeolog): implicated via orthology, IEA based on ANOS1 (Hsa)
